# spine apparatus assembly

Organism: Canis lupus familiaris
Source: Gene Ontology annotations
Aspect: biological process
Evidence codes: IBA biological aspect of ancestor; IEA electronic annotation

The aggregation, arrangement and bonding together of a set of components to form a spine apparatus.

Genes annotated directly (1):
- SYNPO (synaptopodin): involved in, IBA; IEA

Identifier: GO:1905355
Synonyms: spine apparatus formation
Parent terms: is a organelle assembly
